Gene set: NCIH226_LUNG
Species: Homo sapiens
Database: Harmonizome dataset CCLE Cell Line Proteomics
Description: Pleural Mesothelioma, Epithelioid Type cell line (Cancer Cell Line Encyclopedia)
Link: https://depmap.org/portal/cell_line/NCIH226_LUNG
Set type: cell line
Association: gene-cell line associations by differential expression of genes across cell lines
Measurement: protein expression by mass spectrometry

Genes (322):
SENP7, SMIM12, DGKD, IRF5, PDCL3, COX20, GSTM2, STC1, ST14, MPHOSPH9, BRPF3, SAMHD1, ZNF706, RPL35, RPL27A, SAP30, GPD1L, RTN4R, TMCC1, ZSCAN21, WAS, C22orf39, FAM168A, SPTAN1, PRICKLE4,
CEBPA, SNAPC4, ZNF121, KIF11, PAK3, IMPDH1, DDT, MSANTD4, RABGAP1, PEDS1, ZFHX4, DHFR, MYO9A, GCN1, NUDT4, INTS1, RNF139, CCM2, SAXO6, NRBP2, REXO2, LIMD1, RPL29, TSR2, UBAP2,
FLCN, BIRC2, DDX24, FERRY3, TRAF4, SCAPER, C1orf122, ZC3HC1, GTF3C4, PPP1R12A, MAP2K3, PEX2, NFYC, LRRC20, EREG, RNF126, ARHGAP5, APOOL, POLR1E, PTCD3, CHN1, ZBTB33, ARL3, ARFGAP2, FCSK,
NKTR, HLA-DRB1, CCDC117, SHTN1, CST7, FLOT1, KRT6B, MYL6, FRK, S100A13, WDSUB1, PHIP, TAGLN2, LAMB3, CSTF1, RPL32, TCP1, MTHFD2, KPTN, FAM117A, GTF2E1, OTUD3, EIF2AK3, PSMF1, HERC5,
FKBP10, ARHGAP18, SMARCA4, PIGN, IFRD2, CBX5, BANP, NDOR1, TRIP10, RBFOX2, DGS2, SDF2L1, UQCRB, ARHGAP35, SLC7A6OS, COPG1, ATF7IP, EPHA6, NIF3L1, ACTL8, FCHO2, FKBP7, DDX4, HSD17B11, NFX1,
MYH3, TDG, SPEN, PEX16, AGTRAP, PDS5B, CDC25B, LYPLAL1, CEPT1, AQR, SEM1, CNKSR2, PCBP4, MTMR10, DXO, ACOT13, AKAP8, ORC2, IGF1R, HSD17B7, TEPSIN, UFC1, PIN1, SLC25A29, DPCD,
DVL1, RPL38, MEF2A, UBE2I, SORD, STRN3, LZIC, PRRC2C, HDAC3, IKZF1, DBNL, ZNHIT3, SPRR3, YTHDF3, HMBOX1, PRPS1, BRD2, ERP44, BCL2L1, ETV3, GNL2, WDR37, KDM6B, NCBP1, RRP1B,
PALM2AKAP2, CALD1, ULBP2, ITGA7, WDR35, XPO6, GALNT5, ZNF445, PUF60, HSP90AB1, FAM91A1, CHFR, SVIP, ATF6, CCDC88C, TOP3A, ZNF335, WASF1, NCOR1, PTPA, PPP1R2, KIF1A, NCDN, FBXO45, CYB5R3,
ZBTB7A, MPZL2, FBXW9, TOPBP1, THOC1, PSMB4, PPP2R5D, PAX8, RIMOC1, MEAF6, RPL5, DNAJA3, MAPRE3, SNRNP70, ANKRD50, UCKL1, DAP, POLR1F, STMN4, CHMP5, BCL11A, TTC28, YIPF1, PRPF40A, GNL1,
MYD88, RPS11, RCAN3, TM9SF3, LYPLA1, DUSP23, NBEA, ZEB2, KTI12, LIN7A, RBBP4, CARS1, PPP2R3A, SLC25A33, HERPUD2, INTS12, CETN2, PLEKHF2, HSPH1, GALE, PTCD2, SLC67A1, CLCC1, WDR3, TBPL1,
AMPD2, SNAP29, AP3M1, TAF12, TPMT, B3GNT2, SSB, KIF18B, HOXB9, SPTBN2, CBFB, SPINT1, NDUFA2, ITGAV, SCML2, ERBB3, EVI5, RNASEH2C, ART4, HADHA, ZBTB20, OTULIN, PPP6R1, MIPOL1, AGMAT,
TSNAX, PPIP5K1, TOMM5, BCL7C, CCDC106, TFPI2, EXOC7, STK10, PSMD10, PLG, CWC15, CORO6, DYRK1A, ABRAXAS2, HID1, TP53I11, USP32, CHCHD7, SGTA, NOPCHAP1, AGFG1, PXN, SGO2, RPUSD2, TK1,
LENG1, ENO2, TRIM41, EDEM1, LAMTOR2, UQCRH, FNDC3B, RPS29, OTUD7A, BOLA2, OTUD7B, PRPSAP1, ANP32A, CRAT, PUM1, HIF1AN, GLCCI1, ATF6B, ZBTB7B, ARGLU1, HPF1, PKM
